# ATF1-ATF4 transcription factor complex

Organism: Gallus gallus
Source: Gene Ontology annotations
Aspect: cellular component
Evidence codes: IBA biological aspect of ancestor; IEA electronic annotation

Transcription factor complex consisting of ATF1 and ATF4 subunits that is capable of binding to cAMP response element (CRE) (consensus: 5'-GTGACGT[AC][AG]-3') of the GRP78 (HSPA5) promoter. Involved in the ER stress response pathway.

Genes annotated directly (1):
- ATF4 (activating transcription factor 4): part of, IBA; IEA

Identifier: GO:1990590
Parent terms: is a RNA polymerase II transcription regulator complex
